Disease: developmental and epileptic encephalopathy 25
Species: Caenorhabditis elegans
Database: Alliance of Genome Resources disease annotations
Description: A developmental and epileptic encephalopathy characterized by onset in early infancy of refractory seizures, global developmental delay with intellectual disability, persistent neurologic symptoms, and dental anomalies that has material basis in homozygous or compound heterozygous mutation in the SLC13A5 gene on chromosome 17p13.
Identifier: DOID:0080453
Synonyms: DEE25; developmental and epileptic encephalopathy 25 with amelogenesis imperfecta; early infantile epileptic encephalopathy 25; early infantile epileptic encephalopathy 25 with amelogenesis imperfecta; EIEE25; SLC13A5 citrate transporter disorder
Parent terms: is a early infantile epileptic encephalopathy; is a autosomal recessive disease; is a developmental and epileptic encephalopathy
Evidence codes: IEA electronic annotation

Associated genes (2):
- nac-1 (Sodium-dependent low-affinity dicarboxylate transporter 1): implicated via orthology, IEA based on SLC13A5 (Hsa)
- nac-3 (Sodium-dependent high-affinity dicarboxylate transporter 3): implicated via orthology, IEA based on SLC13A5 (Hsa)
